MP_ABSENT_PARIETAL_BONE
Mus musculus, MSigDB 2026.2.Mm, Mammalian Phenotype Ontology

absence of the paired membranous bones located between the frontal and occipital bones that are large, curved and quadrilateral in outline, articulate with each other at the midline in the sagittal suture, and form most of the superior and lateral aspects of the cranium

Exact source: MP:0004419

Members (9):
- Hhat (hedgehog acyltransferase)
- Sp8 (trans-acting transcription factor 8)
- Tcof1 (treacle ribosome biogenesis factor 1)
- Apaf1 (apoptotic peptidase activating factor 1)
- Tfap2a (transcription factor AP-2, alpha)
- Disp1 (dispatched RND transporter family member 1)
- Hspg2 (perlecan (heparan sulfate proteoglycan 2))
- Ski (ski proto-oncogene)
- Gtf2ird1 (general transcription factor II I repeat domain-containing 1)
